Organism: Mus musculus
Source: miEAA, miRTarBase mature

microRNAs (5):
- mmu-miR-181a-5p
- mmu-let-7b-5p
- mmu-miR-1843a-5p
- mmu-miR-15a-5p
- mmu-miR-5113

microRNA set: Dnajc27
